Gene set: MFE296
Species: Homo sapiens
Database: Harmonizome dataset CCLE Cell Line Gene CNV Profiles
Set type: cell line
Association: gene-cell line associations by copy number variation of gene across cell lines
Measurement: copy number variation by microarray

High copy number (10):
OBSCN PPP1R12C ENOSF1 ZNF285 RUMY2 DPH6 SCGN POTEM LOC391322 GSTT1

Low copy number (21):
- TJP2 (tight junction protein 2)
- LSM14B (LSM family member 14B)
- CD82 (CD82 molecule)
- LATS1 (large tumor suppressor kinase 1)
- CBFA2T3 (CBFA2/RUNX1 partner transcriptional co-repressor 3)
- GRB10 (growth factor receptor bound protein 10)
- RASGRP3 (RAS guanyl releasing protein 3)
- PRR5L (proline rich 5 like)
- SLC2A9 (solute carrier family 2 member 9)
- LOC642929 (general transcription factor II, i pseudogene)
- PTCH1 (patched 1)
- CWF19L2 (CWF19 like cell cycle control factor 2)
- LILRB3 (leukocyte immunoglobulin like receptor B3)
- LRMDA (leucine rich melanocyte differentiation associated)
- LILRA6 (leukocyte immunoglobulin like receptor A6)
- SLC8A1 (solute carrier family 8 member A1)
- SLC44A5 (solute carrier family 44 member 5)
- BTNL8 (butyrophilin like 8)
- BTNL3 (butyrophilin like 3)
- MDGA2 (MAM domain containing glycosylphosphatidylinositol anchor 2)
- VAV2 (vav guanine nucleotide exchange factor 2)
